# glucosamine

Organism: Homo sapiens
Source: Harmonizome dataset GeneRIF Biological Term Annotations
Set type: biological term
Association: gene-biological term associations from literature-supported statements describing functions of genes
Measurement: association by literature curation

Genes (18):
BCL2L1, CTSD, CYBA, GPC1, HMOX1, HPSE, HS3ST3B1, HS3ST5, IGF1R, IL1B, LY96, NFKB1, NOS2, PDLIM7, SELP, TGFBR1, TGM2, TLR4
